Disease: immunodeficiency 80
Species: Xenopus laevis
Database: Alliance of Genome Resources disease annotations
Description: A primary immunodeficiency disease that is characterized by variable manifestations and that has material basis in compound heterozygous mutation in the MCM10 gene on chromosome 10p13.
Identifier: DOID:0061051
Synonyms: IMD80; immunodeficiency 80 with or without cautosomal recessive inheritancediomyopathy; immunodeficiency-80 with or without congenital cardiomyopathy; MCM10 deficiency
Parent terms: is a autosomal recessive disease; is a primary immunodeficiency disease
Evidence codes: IEA electronic annotation

Associated genes (1):
- mcm10.L (minichromosome maintenance 10 replication initiation factor L homeolog): implicated via orthology, IEA based on MCM10 (Hsa)
